KRTAP19-2 (Homo sapiens): relations recorded in MSigDB transcription factor motif sets

KRTAP19-2 has its expression controlled by LEF1.